Organism: Homo sapiens
Source: Enrichr library ARCHS4 TFs Coexp
Set type: genes whose expression correlates most with the named gene across public RNA-seq samples
Resource: http://amp.pharm.mssm.edu/archs4

Genes (299):
MCIDAS, RANGAP1, BOP1, CEBPG, GEMIN4, CHERP, GTF3C1, TMEM132E, RAC3, MRPS2, LONP1, IRAK1, NRARP, DAZAP1, KIF7, MRPL28, HOXA5, MCM7, CAPN15, UBA2, MRTO4, COCH, CARM1, RABL6, HOXA13,
PLPPR3, DEPDC1, PABPC4, ZNF777, STK11, ENTREP3, NCR3LG1, ATAD3B, RAVER1, PWP2, PDXP, PPT1, HOXC13, NFYC, IPO4, FARSA, DHX30, GAPDHS, CDC25A, MCM2, CHAF1A, SAPCD2, PARP1, RPL7A, HOXA11,
CITED4, TRIM11, DDX54, JMJD4, ADCK2, PMAIP1, TFDP1, ZNF227, UBE2M, SESN2, CDKN2C, TRIM28, PRDM13, SMC1A, RRP1B, NELFB, SLFN11, FBXO17, INCENP, SRCAP, RPS15, SF3B3, SLC25A31, ZNF503, CSNK1E,
HOXA9, RNF187, HNRNPAB, PPP5C, MCM4, EIF4G1, ZNF768, INO80E, FANCA, PELP1, ENTR1, CEBPE, INCA1, FOXM1, AMH, ATAD3A, WDR62, TMEM250, EIF5A, POLE, H2AC25, ZNF711, EEF2, HASPIN, BCOR,
C1QBP, NME4, WDR5, YRDC, PKMYT1, HOXA10, PRCC, SF3A1, HMX1, STUB1, IRS4, HNRNPL, WIZ, AKT2, SPATA22, DHFR, CNOT3, STRN4, TRMT2A, PSMD3, RECQL4, ESPL1, FAM53C, PUSL1, ZNF598,
ARF1, MRPL37, CTB-50L17.10, MNX1, KPNB1, MDC1, SETD1A, OR7E104P, PRPF8, TCOF1, SPEN, RPL4, ISL2, HES4, NT5DC2, MYBL2, TBX1, CCDC86, SLC25A10, ZNF646, ADAD1, RAD51AP2, IQGAP3, NUP133, SPINDOC,
RP6-24A23.6, GRWD1, FMC1-LUC7L2, NUP153, ZNF541, SAMD4B, TOMM40, URB2, THOP1, TLX1, TRMT61A, MAZ, KCTD15, KMT5A, MTA1, SLC1A5, RPL29, IRF2BP1, FBXL19, NOC2L, MRPS34, EEF1G, CEBPA, NUP155, ALYREF,
U2AF2, PLK1, GPS1, LMNB2, H2AX, PRPF19, LRP3, MBD3, AC005943.2, YBX1, EIF3G, HOXD10, NT5C3B, RPS17, TRAP1, CCT3, PIM3, CDK16, TOMM20, DUS1L, FOXK2, PSMD8, ILF3, SHMT2, HOXC4,
MLST8, ZNF367, E2F1, CDKN2A, PPAN, SYCP1, PRR22, CDC20, SNRPA, ALX4, RPS2P5, SNRPB, CKB, MIEF1, SGTA, SAMD11, SSRP1, BMP8B, TLX3, MEPCE, HAUS5, NUP205, RCC1, AMOT, RPS4X,
FOXC1, FKBP4, HOXC11, HOXD11, RNPS1, RPL8, FBXL14, ZNF282, DMRTC2, ZBTB12, PRRC2A, FOXD1, SENP3, LINC02693, XRCC3, KLHL17, EXO1, SP9, LRRC45, TIMM50, KHSRP, CDT1, KDM5C, SF3A2, ZNF629,
PKN3, EIF4EBP1, RNF40, SERBP1, SCAF1, NOP14, PGAM5, UBE2S, POLD1, NLE1, DHX37, IQCF4P, HCFC1, UBE2SP2, SRM, MRPL4, HOXB9, KLHL15, RPS2, NUP188, MAEL, RRP1, BARX1, RPS10, CLN6,
GATD3, RBM42, HOXB6, NME3, MRPL12, SPO11, BRD2, PES1, MYBBP1A, BHLHE22, TMEM201, ZMYND19, AEN, TICRR, ATF4, HOXD13, NKX2-5, HNRNPUL1, PTBP1, VARS1, DDX11, TTLL12, SCML1, ICMT

Gene set: NKX2-4 human tf ARCHS4 coexpression
